# H3K36me3_Treg Primary Cells

Organism: Homo sapiens
Source: Harmonizome dataset Roadmap Epigenomics Histone Modification Site Profiles
Set type: histone modification site profile
Association: gene-histone modification site profile associations by modification of histone near gene in cell or tissue
Measurement: histone DNA-binding by ChIP-seq

Genes (73):
- MIR555 (microRNA 555)
- SNORA58 (small nucleolar RNA, H/ACA box 58)
- MIR4689 (microRNA 4689)
- SNORA50A (small nucleolar RNA, H/ACA box 50A)
- MIR3714 (microRNA 3714)
- SNORD97 (small nucleolar RNA, C/D box 97)
- SNORD83A (small nucleolar RNA, C/D box 83A)
- MIR5047 (microRNA 5047)
- MIRLET7F1 (microRNA let-7f-1)
- MIR195 (microRNA 195)
- MIR3127 (microRNA 3127)
- MIR24-2 (microRNA 24-2)
- LOC91450 (uncharacterized LOC91450)
- IGBP1P1 (IGBP1 pseudogene 1)
- SNORD88B (small nucleolar RNA, C/D box 88B)
- HCG26 (HLA complex group 26)
- NNAT (neuronatin)
- CLDN15 (claudin 15)
- MIR553 (microRNA 553)
- SNORD116-11 (small nucleolar RNA, C/D box 116-11)
- MIR643 (microRNA 643)
- SNORD58C (small nucleolar RNA, C/D box 58C)
- MIR221 (microRNA 221)
- RDH5 (retinol dehydrogenase 5)
- MIR186 (microRNA 186)
- MIR4748 (microRNA 4748)
- OR10AD1 (olfactory receptor family 10 subfamily AD member 1)
- MIRLET7A1 (microRNA let-7a-1)
- CDRT4 (CMT1A duplicated region transcript 4)
- MIR877 (microRNA 877)
- MIR103A2 (microRNA 103a-2)
- ZNF404 (zinc finger protein 404)
- SNORD105B (small nucleolar RNA, C/D box 105B)
- LOC100506314
- SNORD35A (small nucleolar RNA, C/D box 35A)
- RNY5 (RNA, Ro60-associated Y5)
- SNORA10 (small nucleolar RNA, H/ACA box 10)
- RPL13P5 (ribosomal protein L13 pseudogene 5)
- YY2 (YY2 transcription factor)
- BRD4 (bromodomain containing 4)
- SNORA70 (small nucleolar RNA, H/ACA box 70)
- SNORD99 (small nucleolar RNA, C/D box 99)
- SNORD66 (small nucleolar RNA, C/D box 66)
- SNORD34 (small nucleolar RNA, C/D box 34)
- MIR4292 (microRNA 4292)
- AGPAT4-IT1 (AGPAT4 intronic transcript 1)
- MIR103B2 (microRNA 103b-2)
- MIR3160-1 (microRNA 3160-1)
- SNORA60 (small nucleolar RNA, H/ACA box 60)
- MIR3922 (microRNA 3922)
- SNORD42A (small nucleolar RNA, C/D box 42A)
- SNORA64 (small nucleolar RNA, H/ACA box 64)
- SNORD30 (small nucleolar RNA, C/D box 30)
- SNORD4B (small nucleolar RNA, C/D box 4B)
- DTX2P1-UPK3BP1-PMS2P11 (DTX2P1-UPK3BP1-PMS2P11 readthrough, transcribed pseudogene)
- LOC100130705
- SNORA11 (small nucleolar RNA, H/ACA box 11)
- SNORA11B (small nucleolar RNA, H/ACA box 11B)
- MIR328 (microRNA 328)
- CYCSP52 (CYCS pseudogene 52)
- EBLN2 (endogenous Bornavirus like nucleoprotein 2)
- CNTRL (centriolin)
- MIR2278 (microRNA 2278)
- RPA4 (replication protein A4)
- MIR23A (microRNA 23a)
- MIR4691 (microRNA 4691)
- SNORD31 (small nucleolar RNA, C/D box 31)
- MIR27A (microRNA 27a)
- MIR23AHG (miR-23a/27a/24-2 cluster host gene)
- SNORD11B (small nucleolar RNA, C/D box 11B)
- SNORD22 (small nucleolar RNA, C/D box 22)
- SNORA22 (small nucleolar RNA, H/ACA box 22)
- POU5F2 (POU domain class 5, transcription factor 2)
